GO term: serine protease inhibitor complex
Species: Homo sapiens
Database: Gene Ontology annotations
Description: A heterodimeric protein complex that contains a serine protease inhibitor and a protease; formation of the complex inhibits serine protease activity.
Identifier: GO:0097180
Synonyms: serine-type endopeptidase inhibitor complex; serpin complex
Parent terms: is a protease inhibitor complex
Child terms with annotated genes: protein C inhibitor-TMPRSS7 complex (1); protein C inhibitor-TMPRSS11E complex (1); protein C inhibitor-PLAT complex (1); protein C inhibitor-PLAU complex (1); protein C inhibitor-thrombin complex (1); protein C inhibitor-KLK3 complex (1); protein C inhibitor-plasma kallikrein complex (1); protein C inhibitor-coagulation factor V complex (1); protein C inhibitor-coagulation factor Xa complex (1); protein C inhibitor-coagulation factor XI complex (1)
Aspect: cellular component
Evidence codes: IDA direct assay; IPI physical interaction

Genes annotated directly (5):
- KLK8 (kallikrein related peptidase 8): part of, IDA PMID:17761692
- PLAT (plasminogen activator, tissue type): part of, IPI PMID:26324706
- SERPINE1 (serpin family E member 1): part of, IPI PMID:21199867; IPI PMID:26324706
- PLAU (plasminogen activator, urokinase): part of, IPI PMID:21199867
- SERPINB6 (serpin family B member 6): part of, IDA PMID:17761692

Further genes annotated to more specific terms (1):
SERPINA5
